retrograde axonal transport (GO:0008090)
Drosophila melanogaster, FlyEnrichr library GO Biological Process GeneRIF Predicted zscore

Set type: genes predicted for the term from their co-expression with genes already linked to it

Genes (66):
- alpha-Spec (alpha Spectrin)
- Als2 (Amyotrophic lateral sclerosis 2)
- Apc (APC-like)
- bchs (blue cheese)
- beta-Spec (beta Spectrin)
- brp (bruchpilot)
- Bruce (BIR repeat containing ubiquitin-conjugating enzyme)
- bun (bunched)
- CadN (Cadherin-N)
- Cadps (Calcium-dependent secretion activator)
- Cirl (Calcium-independent receptor for alpha-latrotoxin)
- Dab (Disabled)
- Dad (Daughters against dpp)
- Dap160 (Dynamin associated protein 160)
- Dhc64C (Dynein heavy chain 64C)
- DIP2 (DISCO Interacting Protein 2)
- dlg1 (discs large 1)
- Dys (Dystrophin)
- EcR (Ecdysone receptor)
- futsch (futsch)
- Hcs (Holocarboxylase synthetase)
- Itpr (Inositol 1,4,5,-trisphosphate receptor)
- Kdm2 (Lysine demethylase 2)
- Khc-73 (Kinesin heavy chain 73)
- kug (kugelei)
- Lar (Leukocyte-antigen-related-like)
- Lrrk (Leucine-rich repeat kinase)
- mle (maleless)
- Nf1 (Neurofibromin 1)
- Nrx-1 (Neurexin 1)
- Nrx-IV (Neurexin IV)
- par-1 (par-1)
- Patronin (patronin)
- Pcf11 (Pcf11 cleavage and polyadenylation factor subunit)
- Pkn (Protein kinase N)
- PlexB (Plexin B)
- poe (purity of essence)
- pyd (polychaetoid)
- Rbcn-3A (Rabconnectin-3A)
- rhea (rhea)
- RhoGEF2 (Rho guanine nucleotide exchange factor 2)
- rut (rutabaga)
- scrib (scribble)
- shn (schnurri)
- shot (short stop)
- sick (sickie)
- Sik2 (Salt-inducible kinase 2)
- Sik3 (Salt-inducible kinase 3)
- Slik (Sterile20-like kinase)
- Sos (Son of sevenless)
- spen (split ends)
- spg (sponge)
- stan (starry night)
- Syn (Synapsin)
- Synj (Synaptojanin)
- tay (tay bridge)
- Ten-m (Tenascin major)
- ths (thisbe)
- Tnks (tankyrase)
- mTor (mechanistic Target of rapamycin)
- trio (trio)
- tud (tudor)
- unc-13 (unc-13)
- wit (wishful thinking)
- wnd (wallenda)
- zfh2 (Zn finger homeodomain 2)
